Phenotype: muscle system development variant
Species: Caenorhabditis elegans
Database: WormBase phenotype annotations
Description: Any variation in the progression of the muscle system over time, from its formation to its mature state compared to control.
Identifier: WBPhenotype:0000622
Parent terms: is a organ system development variant
Child terms with annotated genes: muscle attachment variant (41); muscle excess (12); muscle cell development variant (29); nonstriated muscle development variant (16); striated muscle development variant (30); muscle missing (12)

Genes whose perturbation gives this phenotype (3):
- goa-1 (Guanine nucleotide-binding protein G(o) subunit alpha): (allele) WB:WBVar00089556
- lag-2 (Protein lag-2): (allele) WBPaper00001423
- etr-1 (RRM domain-containing protein): (RNAi) WBPaper00003747

Further genes annotated to more specific terms (117):
- 21ur-12336 (ncRNA)
- 21ur-14503 (ncRNA)
- 21ur-2256 (ncRNA)
- 21ur-2705 (ncRNA)
- 21ur-6217 (ncRNA)
- 21ur-6759 (ncRNA)
- 21ur-7052 (ncRNA)
- 21ur-9109 (ncRNA)
- aph-2 (Nicastrin)
- cbp-1 (Protein cbp-1)
- ceh-51 (Homeobox protein ceh-51)
- clec-178 (C-type lectin domain-containing protein)
- clh-5 (Chloride channel protein)
- cod-11
- crt-1 (Calreticulin)
- cwn-2 (Protein Wnt-2)
- cyk-1 (WAPL domain-containing protein)
- daf-28 (uncharacterized protein)
- deb-1 (Vinculin)
- dpl-1 (Transcription factor dpl-1)
- eel-1 (HECT-type E3 ubiquitin transferase)
- egl-15 (Myoblast growth factor receptor egl-15;receptor protein-tyrosine kinase)
- egl-27 (Egg-laying defective protein 27;GATA-type domain-containing protein)
- egl-31
- emb-4 (AAA_12 domain-containing protein;DNA2/NAM7 helicase-like C-terminal domain-containing protein;Intron-binding protein aquarius)
- epi-1 (Laminin-like protein epi-1)
- eps-8 (SAM domain-containing protein;SH3 domain-containing protein)
- F54H5.14 (Lipid-binding serum glycoprotein C-terminal domain-containing protein)
- F54H5.3 (Major sperm protein)
- fhod-1 (FH1/FH2 domain-containing protein 3;FH1/FH2 domain-containing protein 3-like;Formin HOmology Domain)
- gex-2 (Cytoplasmic FMR1-interacting protein homolog)
- gex-3 (Membrane-associated protein gex-3)
- him-4 (EGF-like domain-containing protein;Ig-like domain-containing protein)
- hlh-1 (Myoblast determination protein 1 homolog)
- hlh-8 (Twist-related protein)
- ifa-3 (Intermediate filament protein ifa-3)
- ifb-1 (Intermediate filament protein ifb-1)
- imp-2 (Intramembrane protease 2)
- klf-3 (Kruppel-like factor 3)
- lag-1 (Suppressor of hairless protein homolog)
- lam-1 (Laminin subunit beta-1)
- lam-2 (Laminin-like protein lam-2)
- lam-3 (Laminin subunit alpha lam-3)
- let-805 (Fibronectin type-III domain-containing protein;SHOCT domain-containing protein)
- lit-1 (Serine/threonine kinase NLK)
- mab-5 (Homeobox protein mab-5)
- madd-2 (E3 ubiquitin-protein ligase TRIM9)
- madd-4 (Protein madd-4)
- math-33 (Ubiquitin carboxyl-terminal hydrolase 7)
- med-1 (GATA-type domain-containing protein)
- med-2 (GATA-type domain-containing protein)
- mes-1 (Protein mes-1)
- mex-1 (C3H1-type domain-containing protein)
- mex-3 (Growth-regulating factor;K Homology domain-containing protein)
- mex-6 (Zinc finger protein mex-6)
- mls-1 (T-box transcription factor mls-1)
- mom-2 (Protein mom-2)
- mom-4 (Mitogen-activated protein kinase kinase kinase mom-4)
- mua-2
- mua-3 (Transmembrane cell adhesion receptor mua-3)
- mua-4
- mua-5
- mua-6 (Intermediate filament protein ifa-2)
- mup-1
- mup-2 (Troponin T)
- mup-4 (Transmembrane matrix receptor MUP-4)
- myo-3 (Myosin-3)
- nhr-40 (Nuclear hormone receptor family member nhr-40)
- pak-1 (Serine/threonine-protein kinase pak-1)
- pal-1 (Homeobox protein pal-1)
- pat-11
- pat-12 (Protein pat-12)
- pat-2 (Integrin alpha pat-2)
- pat-9 (C2H2-type domain-containing protein;Zinc finger protein pat-9)
- pax-3 (Paired box protein 3 homolog)
- pie-1 (Pharynx and intestine in excess protein 1)
- pig-1 (Maternal embryonic leucine zipper kinase)
- pxn-2 (Peroxidasin homolog pxn-2)
- R10E11.13 (ncRNA)
- rab-3 (Ras-related protein Rab-3)
- sem-2 (Transcription factor sem-2)
- sem-3
- sem-4 (Spalt-like protein sem-4)
- sem-5 (Sex muscle abnormal protein 5)
- skn-1 (BZIP domain-containing protein;Protein skinhead-1)
- sma-1 (Spectrin beta chain)
- spn-4 (RRM domain-containing protein)
- spon-1 (Spondin-1)
- syd-9 (Zinc finger protein syd-9)
- tads-1 (Replication termination factor 2)
- tbx-9 (T-box transcription factor tbx-9)
- ten-1 (EGF-like domain-containing protein;Teneurin-1;Tox-GHH domain-containing protein)
- unc-111
- unc-113
- unc-114
- unc-15 (Paramyosin)
- unc-23 (BAG domain-containing protein)
- unc-27 (Troponin I 2)
- unc-33 (Amidohydrolase-related domain-containing protein;Protein unc-33)
- unc-40 (Netrin receptor unc-40)
- unc-45 (UNC-45/Cro1/She4 central domain-containing protein)
- unc-5 (Netrin receptor unc-5)
- unc-51 (Serine/threonine-protein kinase unc-51)
- unc-52 (Basement membrane proteoglycan;Basement membrane-specific heparan sulfate proteoglycan core protein;Ig-like domain-containing protein)
- unc-54 (Myosin-4)
- unc-6 (Netrin unc-6)
- unc-60 (Actin-depolymerizing factor 2)
- unc-73 (CRAL-TRIO domain-containing protein;DH domain-containing protein;Rho guanine nucleotide exchange factor 26;Triple functional domain protein)
- unc-93 (Putative potassium channel regulatory protein unc-93)
- unc-95 (LIM domain-containing protein unc-95)
- unc-97 (LIM domain-containing protein unc-97)
- unc-98 (Zinc finger protein unc-98)
- vab-10 (Calponin-homology (CH) domain-containing protein;GAR domain-containing protein;Microtubule-actin cross-linking factor 1;Nesprin-1;Spectrin beta chain)
- vab-19 (ANK_REP_REGION domain-containing protein)
- wrm-1 (Armadillo repeat-containing protein wrm-1)
- wve-1 (WH2 domain-containing protein;Wiskott-Aldrich syndrome protein family member)
- Y57G11C.t1 (tRNA-His)
